radioulnar synostosis with amegakaryocytic thrombocytopenia 1
Homo sapiens, GenCC gene-disease validity submissions

Identifier: MONDO:0024558

Genes (1):
- HOXA11 (homeobox A11): limited (autosomal dominant, Ambry Genetics); limited (autosomal dominant, ClinGen) PMID:7902826 PMID:11101832; strong (autosomal dominant, Labcorp Genetics (formerly Invitae)) PMID:11101832; limited (autosomal dominant, G2P) PMID:26581901; 1 more
